# ErbB-3 class receptor binding

Organism: Rattus norvegicus
Source: Gene Ontology annotations
Aspect: molecular function
Evidence codes: IDA direct assay; ISO sequence orthology; ISS sequence or structural similarity

Binding to the protein-tyrosine kinase receptor ErbB-3/HER3.

Genes annotated directly (6):
- Pik3r1 (phosphoinositide-3-kinase regulatory subunit 1): enables, ISS; ISO
- Nrg1 (neuregulin 1): enables, ISS; ISO
- Erbb2 (erb-b2 receptor tyrosine kinase 2): enables, ISO
- Erbb3 (erb-b2 receptor tyrosine kinase 3): enables, ISO
- Cdk5 (cyclin-dependent kinase 5): enables, ISS; ISO
- Nrg2 (neuregulin 2): enables, IDA PMID:9348101

Identifier: GO:0043125
Synonyms: HER3 receptor binding
Parent terms: is a signaling receptor binding
